Disease: Hyperopia
Species: Homo sapiens
Database: DisGeNET, all sources
UMLS: C0020490
Class: Disease or Syndrome

Score 0.1 to 0.3 (129):
- MFRP (membrane frizzled-related protein)
- NOG (noggin)
- CRB1 (crumbs cell polarity complex component 1)
- RPGR (retinitis pigmentosa GTPase regulator)
- APOE (apolipoprotein E)
- ATP6V1A (ATPase H+ transporting V1 subunit A)
- ATP6AP1 (ATPase H+ transporting accessory protein 1)
- FOXL2 (forkhead box L2)
- CACNA1A (calcium voltage-gated channel subunit alpha1 A)
- CHD3 (chromodomain helicase DNA binding protein 3)
- ERCC8 (ERCC excision repair 8, CSA ubiquitin ligase complex subunit)
- CNGA3 (cyclic nucleotide gated channel subunit alpha 3)
- COL3A1 (collagen type III alpha 1 chain)
- CTNNB1 (catenin beta 1)
- EPRS1 (glutamyl-prolyl-tRNA synthetase 1)
- ERCC6 (ERCC excision repair 6, chromatin remodeling factor)
- FKTN (fukutin)
- FGD1 (FYVE, RhoGEF and PH domain containing 1)
- FGF14 (fibroblast growth factor 14)
- GNAT2 (G protein subunit alpha transducin 2)
- GRID1 (glutamate ionotropic receptor delta type subunit 1)
- SNHG14 (small nucleolar RNA host gene 14)
- KIF11 (kinesin family member 11)
- LAMA2 (laminin subunit alpha 2)
- LMNA (lamin A/C)
- SMAD4 (SMAD family member 4)
- MAG (myelin associated glycoprotein)
- MARK3 (microtubule affinity regulating kinase 3)
- MIPEP (mitochondrial intermediate peptidase)
- MITF (melanocyte inducing transcription factor)
- MRE11 (MRE11 double strand break repair nuclease)
- NDN (necdin, MAGE family member)
- NEK1 (NIMA related kinase 1)
- NFIX (nuclear factor I X)
- PCNT (pericentrin)
- CHMP1A (charged multivesicular body protein 1A)
- PDE6C (phosphodiesterase 6C)
- PDE6H (phosphodiesterase 6H)
- PDGFRB (platelet derived growth factor receptor beta)
- PEX1 (peroxisomal biogenesis factor 1)
- PTPN11 (protein tyrosine phosphatase non-receptor type 11)
- DPF2 (double PHD fingers 2)
- RS1 (retinoschisin 1)
- SLC6A8 (solute carrier family 6 member 8)
- SNRPN (small nuclear ribonucleoprotein polypeptide N)
- SON (SON DNA and RNA binding protein)
- TYR (tyrosinase)
- SLC35A2 (solute carrier family 35 member A2)
- BEST1 (bestrophin 1)
- MKRN3 (makorin ring finger protein 3)
- ZNF148 (zinc finger protein 148)
- USP9X (ubiquitin specific peptidase 9 X-linked)
- KDM5C (lysine demethylase 5C)
- PPM1D (protein phosphatase, Mg2+/Mn2+ dependent 1D)
- EED (embryonic ectoderm development)
- CACNA1G (calcium voltage-gated channel subunit alpha1 G)
- HERC2 (HECT and RLD domain containing E3 ubiquitin protein ligase 2)
- RAB11B (RAB11B, member RAS oncogene family)
- EIF2AK3 (eukaryotic translation initiation factor 2 alpha kinase 3)
- CHST3 (carbohydrate sulfotransferase 3)
- PIGL (phosphatidylinositol glycan anchor biosynthesis class L)
- PQBP1 (polyglutamine binding protein 1)
- MKRN3-AS1 (MKRN3 antisense RNA 1)
- RAD50 (RAD50 double strand break repair protein)
- ZMPSTE24 (zinc metallopeptidase STE24)
- CTCF (CCCTC-binding factor)
- CLDN16 (claudin 16)
- YME1L1 (YME1 like 1 ATPase)
- SRCAP (Snf2 related CREBBP activator protein)
- KERA (keratocan)
- POLR3A (RNA polymerase III subunit A)
- MAN1B1 (mannosidase alpha class 1B member 1)
- PUF60 (poly(U) binding splicing factor 60)
- ATF6 (activating transcription factor 6)
- EMC1 (ER membrane protein complex subunit 1)
- IQSEC2 (IQ motif and Sec7 domain ArfGEF 2)
- POGZ (pogo transposable element derived with ZNF domain)
- PACS2 (phosphofurin acidic cluster sorting protein 2)
- SYNE1 (spectrin repeat containing nuclear envelope protein 1)
- ADNP (activity dependent neuroprotector homeobox)
- NPAP1 (nuclear pore associated protein 1)
- SIN3A (SIN3 transcription regulator family member A)
- B3GAT3 (beta-1,3-glucuronyltransferase 3)
- PGAP2 (post-GPI attachment to proteins 2)
- ANKRD11 (ankyrin repeat domain 11)
- POMT2 (protein O-mannosyltransferase 2)
- SLC25A24 (solute carrier family 25 member 24)
- IFT52 (intraflagellar transport 52)
- PIGT (phosphatidylinositol glycan anchor biosynthesis class T)
- MAGEL2 (MAGE family member L2)
- P4HTM (prolyl 4-hydroxylase, transmembrane)
- CNGB3 (cyclic nucleotide gated channel subunit beta 3)
- RBFOX1 (RNA binding fox-1 homolog 1)
- PHIP (PHIP subunit of CUL4-Ring ligase complex)
- SETD5 (SET domain containing 5)
- PIGV (phosphatidylinositol glycan anchor biosynthesis class V)
- TBC1D23 (TBC1 domain family member 23)
- MBD5 (methyl-CpG binding domain protein 5)
- ERMARD (ER membrane associated RNA degradation)
- CCDC47 (coiled-coil domain containing 47)
- GATAD2B (GATA zinc finger domain containing 2B)
- KIDINS220 (kinase D interacting substrate 220)
- WDR19 (WD repeat domain 19)
- TRPV4 (transient receptor potential cation channel subfamily V member 4)
- FAM111A (FAM111 trypsin like peptidase A)
- SLC39A8 (solute carrier family 39 member 8)
- NSD1 (nuclear receptor binding SET domain protein 1)
- NMNAT1 (nicotinamide nucleotide adenylyltransferase 1)
- BCL11B (BCL11 transcription factor B)
- EHMT1 (euchromatic histone lysine methyltransferase 1)
- TCTN2 (tectonic family member 2)
- FBXO11 (F-box protein 11)
- BLTP1 (bridge-like lipid transfer protein family member 1)
- PIGO (phosphatidylinositol glycan anchor biosynthesis class O)
- PIGY (phosphatidylinositol glycan anchor biosynthesis class Y)
- SHANK3 (SH3 and multiple ankyrin repeat domains 3)
- PGAP3 (post-GPI attachment to proteins phospholipase 3)
- DMBX1 (diencephalon/mesencephalon homeobox 1)
- DNAJC21 (DnaJ heat shock protein family (Hsp40) member C21)
- PWAR1 (Prader Willi/Angelman region RNA 1)
- LCA5 (lebercilin LCA5)
- FLCN (folliculin)
- CHAMP1 (chromosome alignment maintaining phosphoprotein 1)
- KANSL1 (KAT8 regulatory NSL complex subunit 1)
- PIGW (phosphatidylinositol glycan anchor biosynthesis class W)
- SNORD115-1 (small nucleolar RNA, C/D box 115-1)
- BLOC1S3 (biogenesis of lysosomal organelles complex 1 subunit 3)
- PWRN1 (Prader-Willi region non-protein coding RNA 1)
- SNORD116-1 (small nucleolar RNA, C/D box 116-1)

Score below 0.1, mostly text-mined (13):
CACNA1F, HGF, RAB8A, PRSS56, AAVS1, APLP2, MYRF, GUCY2D, RARA, RPE, SOX2, IFT140, CABP4
